# absent gamma-delta intraepithelial T cell

Organism: Mus musculus
Source: Mouse Genome Informatics, Mammalian Phenotype annotations of single-gene genotypes

absence of a gamma-delta T cell present in columnar epithelia such as in the gastrointestinal tract; intraepithelial T cells often have distinct developmental pathways and activation requirements

Genes whose perturbation gives this phenotype (2):
- Cd247 (CD247 antigen): Cd247<tm1Lov>/Cd247<tm1Lov> PMID:9529325
- Il2rg (interleukin 2 receptor, gamma chain): Il2rg<tm1Cgn>/Y PMID:9334367; Il2rg<tm1Wjl>/Y PMID:7697543

Identifier: MP:0008352
Synonyms: absent gamma-delta intraepithelial T lymphocyte; absent gamma-delta intraepithelial T-cell; absent gamma-delta intraepithelial T-lymphocyte
Parent terms: is a decreased gamma-delta intraepithelial T cell number
